microRNA set: protein localization to cilium (GO:0061512)
Species: Homo sapiens
Database: miEAA, GO Annotations indirect mature

microRNAs (339):
hsa-miR-4272, hsa-miR-6792-5p, hsa-miR-6080, hsa-miR-1273h-5p, hsa-miR-1264, hsa-miR-4749-5p, hsa-miR-6738-3p, hsa-miR-5582-3p, hsa-miR-7158-5p, hsa-miR-8067, hsa-miR-875-3p, hsa-miR-4324, hsa-miR-590-3p, hsa-miR-548am-3p, hsa-miR-362-3p, hsa-miR-502-5p, hsa-miR-28-3p, hsa-miR-558, hsa-miR-3121-3p, hsa-miR-6788-5p, hsa-miR-512-5p, hsa-miR-103a-2-5p, hsa-miR-203b-3p, hsa-miR-6502-5p, hsa-miR-6861-5p,
hsa-miR-128-3p, hsa-miR-92b-3p, hsa-miR-4641, hsa-miR-7111-3p, hsa-miR-3529-3p, hsa-miR-320d, hsa-miR-7-2-3p, hsa-miR-92a-2-5p, hsa-miR-320b, hsa-miR-548f-3p, hsa-miR-4329, hsa-miR-30b-3p, hsa-miR-548a-3p, hsa-miR-8063, hsa-miR-450a-1-3p, hsa-miR-539-5p, hsa-miR-3919, hsa-miR-1185-5p, hsa-miR-586, hsa-miR-1976, hsa-miR-548x-3p, hsa-miR-6878-5p, hsa-miR-218-5p, hsa-miR-8485, hsa-miR-301b-5p,
hsa-miR-30c-2-3p, hsa-miR-211-5p, hsa-miR-6513-5p, hsa-miR-940, hsa-miR-4731-5p, hsa-miR-6799-3p, hsa-miR-6771-3p, hsa-miR-4699-5p, hsa-miR-34a-5p, hsa-miR-149-3p, hsa-miR-5692a, hsa-miR-1229-5p, hsa-miR-5589-5p, hsa-miR-6089, hsa-miR-6881-3p, hsa-miR-4723-3p, hsa-miR-548e-3p, hsa-miR-1271-5p, hsa-miR-7977, hsa-miR-496, hsa-miR-134-5p, hsa-miR-3140-3p, hsa-miR-654-5p, hsa-miR-181c-5p, hsa-miR-1297,
hsa-miR-22-3p, hsa-miR-146b-3p, hsa-miR-7976, hsa-miR-3974, hsa-miR-377-3p, hsa-miR-3928-5p, hsa-miR-1273h-3p, hsa-miR-4690-3p, hsa-miR-6772-3p, hsa-miR-1915-5p, hsa-miR-7-5p, hsa-miR-143-3p, hsa-miR-548as-3p, hsa-miR-135b-3p, hsa-miR-3679-5p, hsa-miR-125b-5p, hsa-miR-5006-3p, hsa-miR-3916, hsa-miR-3622a-3p, hsa-miR-548ar-3p, hsa-miR-6817-3p, hsa-miR-3180, hsa-miR-3132, hsa-miR-514b-5p, hsa-miR-3196,
hsa-miR-4786-5p, hsa-miR-4755-5p, hsa-miR-548j-3p, hsa-miR-6893-5p, hsa-miR-4793-3p, hsa-miR-4528, hsa-miR-3166, hsa-miR-544a, hsa-miR-6779-5p, hsa-miR-208b-5p, hsa-miR-432-5p, hsa-miR-320c, hsa-miR-155-5p, hsa-miR-4706, hsa-miR-93-3p, hsa-miR-6875-3p, hsa-miR-765, hsa-miR-7106-5p, hsa-miR-4779, hsa-miR-642a-3p, hsa-miR-6733-5p, hsa-miR-3614-5p, hsa-miR-6806-3p, hsa-miR-4728-5p, hsa-miR-103a-3p,
hsa-miR-651-3p, hsa-miR-19b-3p, hsa-miR-6858-3p, hsa-miR-3177-5p, hsa-miR-5187-3p, hsa-miR-92a-3p, hsa-miR-4465, hsa-miR-3178, hsa-miR-6849-5p, hsa-miR-4319, hsa-miR-623, hsa-miR-642a-5p, hsa-miR-3144-3p, hsa-miR-3665, hsa-let-7b-5p, hsa-miR-6825-5p, hsa-miR-208a-5p, hsa-miR-8084, hsa-miR-4457, hsa-miR-676-5p, hsa-miR-4694-5p, hsa-miR-127-5p, hsa-miR-548ah-3p, hsa-miR-4496, hsa-miR-339-5p,
hsa-miR-3173-5p, hsa-miR-3189-3p, hsa-miR-3185, hsa-miR-96-5p, hsa-miR-192-5p, hsa-miR-5685, hsa-miR-215-5p, hsa-miR-4789-3p, hsa-miR-769-5p, hsa-miR-541-3p, hsa-miR-3978, hsa-miR-6787-3p, hsa-miR-1827, hsa-miR-26b-5p, hsa-miR-4633-3p, hsa-miR-6500-5p, hsa-miR-5007-3p, hsa-miR-6800-3p, hsa-miR-874-3p, hsa-miR-3130-3p, hsa-miR-4753-3p, hsa-miR-3153, hsa-miR-329-3p, hsa-miR-3941, hsa-miR-6736-3p,
hsa-miR-345-3p, hsa-miR-4769-5p, hsa-miR-6508-5p, hsa-miR-3689c, hsa-miR-6088, hsa-miR-4503, hsa-miR-1226-3p, hsa-miR-6889-5p, hsa-let-7a-5p, hsa-miR-3065-5p, hsa-miR-32-5p, hsa-miR-6808-5p, hsa-miR-513b-5p, hsa-miR-146a-3p, hsa-miR-6859-3p, hsa-miR-4672, hsa-miR-3163, hsa-miR-27b-5p, hsa-miR-6816-5p, hsa-miR-374c-3p, hsa-miR-887-5p, hsa-miR-548aq-3p, hsa-miR-3194-5p, hsa-miR-4643, hsa-miR-2355-5p,
hsa-miR-873-5p, hsa-miR-6785-5p, hsa-miR-4708-5p, hsa-miR-548ae-3p, hsa-miR-7702, hsa-miR-653-5p, hsa-miR-2277-5p, hsa-miR-6769b-5p, hsa-miR-4308, hsa-miR-7113-3p, hsa-miR-6739-5p, hsa-miR-4680-5p, hsa-miR-6731-5p, hsa-miR-3921, hsa-miR-130b-5p, hsa-miR-4795-3p, hsa-miR-7-1-3p, hsa-miR-6765-3p, hsa-miR-6892-3p, hsa-miR-6780a-3p, hsa-miR-335-5p, hsa-miR-645, hsa-miR-4736, hsa-miR-1252-5p, hsa-miR-126-5p,
hsa-miR-6777-5p, hsa-miR-30c-1-3p, hsa-miR-8068, hsa-miR-3646, hsa-miR-3125, hsa-miR-1248, hsa-miR-3124-3p, hsa-miR-141-5p, hsa-miR-6769b-3p, hsa-miR-4469, hsa-miR-4268, hsa-miR-877-3p, hsa-miR-4768-3p, hsa-miR-3681-5p, hsa-miR-4433b-5p, hsa-miR-4732-3p, hsa-miR-875-5p, hsa-miR-6509-5p, hsa-miR-6809-3p, hsa-miR-4771, hsa-miR-3183, hsa-miR-212-5p, hsa-miR-7110-3p, hsa-miR-218-1-3p, hsa-miR-1301-5p,
hsa-miR-221-3p, hsa-miR-513c-5p, hsa-miR-3180-3p, hsa-miR-6885-5p, hsa-miR-602, hsa-miR-744-5p, hsa-miR-4775, hsa-miR-6841-3p, hsa-miR-6124, hsa-miR-320a-3p, hsa-miR-4709-3p, hsa-miR-767-3p, hsa-miR-140-3p, hsa-miR-125b-2-3p, hsa-miR-6859-5p, hsa-miR-95-5p, hsa-miR-204-5p, hsa-miR-6874-5p, hsa-miR-125a-5p, hsa-miR-5088-3p, hsa-miR-328-5p, hsa-miR-3689b-3p, hsa-miR-376a-3p, hsa-miR-6883-5p, hsa-miR-6818-3p,
hsa-miR-6780a-5p, hsa-miR-26a-5p, hsa-miR-6516-5p, hsa-miR-340-5p, hsa-miR-6507-5p, hsa-miR-383-3p, hsa-miR-4646-3p, hsa-miR-511-3p, hsa-miR-6838-3p, hsa-miR-197-5p, hsa-miR-6873-3p, hsa-miR-593-5p, hsa-miR-3678-3p, hsa-miR-4680-3p, hsa-miR-6783-5p, hsa-miR-3122, hsa-miR-4660, hsa-miR-2276-5p, hsa-miR-4653-5p, hsa-miR-6867-5p, hsa-miR-6866-5p, hsa-miR-583, hsa-miR-124-3p, hsa-miR-670-5p, hsa-miR-4448,
hsa-miR-3121-5p, hsa-miR-331-5p, hsa-miR-8085, hsa-miR-4778-3p, hsa-miR-5192, hsa-miR-16-5p, hsa-miR-8060, hsa-miR-5787, hsa-miR-4715-3p, hsa-miR-3165, hsa-miR-642b-3p, hsa-miR-382-5p, hsa-miR-183-5p, hsa-miR-6799-5p, hsa-miR-6769a-5p, hsa-miR-4427, hsa-miR-4275, hsa-miR-466, hsa-miR-6824-5p, hsa-miR-548az-3p, hsa-miR-548aj-3p, hsa-miR-17-3p, hsa-miR-2053, hsa-miR-3160-5p, hsa-miR-6830-3p,
hsa-miR-5002-3p, hsa-miR-3622b-3p, hsa-miR-3692-5p, hsa-miR-4770, hsa-miR-4654, hsa-miR-3118, hsa-miR-3913-5p, hsa-miR-4429, hsa-miR-19a-3p, hsa-miR-301a-5p, hsa-miR-376c-3p, hsa-miR-3689a-3p, hsa-miR-624-3p, hsa-miR-665
